# MP:0002725 abnormal vein morphology

Organism: Mus musculus
Source: Enrichr library MGI Mammalian Phenotype 2017
Set type: genes associated with a phenotype

Genes (15):
Angptl4 Aplnr Commd9 Dll4 Erg Hoxa3 Lefty1 Mycn Nf1 Nr2f2 Osr1 Pitx2 Shc1 Tbx18 Ube4b
